Cell type: Natural killer cell, Venous blood
Species: Homo sapiens
Database: CellMarker 2.0
Cell Ontology: CL:0000623
Papers: Genetic landscape and autoimmunity of monocytes in developing Vogt-Koyanagi-Harada disease. Proceedings of the National Academy of Sciences of the United States of America 2020 (PMID 32989127) | Lymphocyte-Specific Biomarkers Associated With Preterm Birth and Bronchopulmonary Dysplasia. Frontiers in immunology 2021 (PMID 33552042)
Tissue: Venous blood
Condition: normal

Marker genes (4):
- KLRD1 (killer cell lectin like receptor D1): experiment (PMID 32989127)
- NCAM1 (neural cell adhesion molecule 1): reported as CD56; experiment (PMID 33552042)
- NCR3 (natural cytotoxicity triggering receptor 3): experiment (PMID 32989127)
- NKG7 (natural killer cell granule protein 7): experiment (PMID 32989127)
